Kinase: PIK3R4 (phosphoinositide-3-kinase regulatory subunit 4)
Species: Homo sapiens
Database: KEA3, GTEx.coexp library
Content: genes co-expressed with the kinase across GTEx samples

Co-expressed genes (300):
AAR2, AASDH, ACTL6A, ACVR1, ADNP, AFF1, AIRIM, ALG10B, ALG11, ALKBH8, AMMECR1L, ANAPC1, ANKHD1, ANKRD50, AP3B1, AP3M1, AP4E1, AQR, ARCN1, ARID1A, ARNT, ASCC3, ASXL2, ATP11C, ATXN1L,
ATXN3, BDP1, BIRC6, BOD1L1, BTBD7, CAPN7, CASP8AP2, CCDC122, CCDC71, CDC23, CDK12, CDYL, CFAP97, CHD4, CHD8, CHD9, COPB1, COPB2, CREBBP, CRYBG3, CTR9, CWC22, CYP20A1, DBR1, DDX18,
DDX3X, DDX46, DDX50, DENND4C, DHX15, DHX29, DHX38, DHX8, DHX9, DIS3, DNAJC13, EGFR, EIF2B1, EIF3A, ELAC1, EP300, ERCC6L2, ETAA1, EXT2, FAF2, FBXL3, FBXO4, FBXW8, FCF1, FHIP2A,
FPGT, FTSJ3, FUBP3, FZD6, GANAB, GCN1, GEMIN5, GLG1, GLUD1P3, GNB4, GNG12, GOLGA5, GON4L, GTF2H1, GTF3C3, GTF3C4, HBP1, HEATR1, HELQ, HNRNPA0, HNRNPK, HNRNPUL1, IARS2, INO80, INTS14,
INTS5, IPO8, IQGAP1, IREB2, JAK1, KDM3B, KDM5A, KLHL20, KRIT1, KRR1, LAMP1, LAPTM4A, LCMT2, LEPROT, LRIG3, LRRC41, LRRC42, LSM14A, LTN1, LTV1, MBTPS2, MCM9, MCMBP, MED1, MED13L,
METTL14, METTL16, MKLN1, MRE11, MTDH, MTREX, MTX3, MYOF, NFAT5, NIPBL, NOL11, NOM1, NOTCH2, NRDE2, NUP107, NUP133, NUP153, NUP160, NUP205, NUP54, PALB2, PARN, PBRM1, PCYOX1, PDCD6IP,
PGRMC2, PHC3, PIBF1, PIK3CA, PKN2, POFUT1, POLR1F, POLR2B, PPIG, PRIMPOL, PRKAA1, PRKDC, PRPF40A, PRPF8, PRRC1, PSMD5, PTPN14, PUM1, PWP1, PXMP4, QNG1, QRICH1, QTRT2, RAD50, RALGAPB,
RARS2, RBM12, RBM27, RBM43, RECQL, REST, RHBDD1, RIC1, RNF26, RPA1, RPN2, RYK, SCAF11, SCAF8, SCYL3, SDAD1, SEC14L1P1, SEC23IP, SEC24B, SEC31A, SETD2, SF3A1, SF3B3, SHLD2, SHPRH,
SIN3A, SLC30A5, SLC30A6, SMAD4, SMAD5, SMARCE1, SMC3, SMU1, SNRNP200, SNTB2, SNW1, SNX2, SON, SP3, SPG11, SRFBP1, SRP72, SRSF10, SS18, STAG1, STK3, STXBP4, SUPT16H, SYNCRIP, TAF1,
TAF2, TANGO6, TASOR2, TBCCD1, TCTN3, TGFBRAP1, TGS1, THADA, THOC2, TIGD6, TMEM43, TMEM64, TNPO1, TPR, TRAPPC11, TRIM4, TRIP11, TRPM7, TTC27, TUBGCP3, UBAP2L, UBE2Q2P1, UBE4A, UMPS, UNC50,
USP34, USP8, USP9X, UTP15, UTP20, UTP23, UTP25, VANGL1, VIRMA, VPS13B, WAPL, WASHC4, WASHC5, WDR3, WDR36, WDR70, WRN, WWC2-AS2, XPC, XRCC5, XRN2, YAP1, YLPM1, YME1L1, YTHDF2,
ZBED6, ZC3HAV1L, ZCCHC4, ZKSCAN3, ZMYM1, ZNF134, ZNF136, ZNF148, ZNF180, ZNF26, ZNF264, ZNF268, ZNF311, ZNF322, ZNF407, ZNF45, ZNF573, ZNF699, ZNF791, ZNF805, ZNF845, ZSCAN25, ZW10, ZXDA, ZZZ3
